WBP2NL (Homo sapiens): relations recorded in MSigDB transcription factor motif sets

WBP2NL has its expression controlled by E2F1; E2F4; FOXA1; FOXO1; FOXO4; FOXQ1; LEF1; MAZ; MSX1; MYB; MYOD1; NR2F2; OR5I1; PPARA; RB1; REPIN1; RXRA; SMAD1; SP1; SREBF1; TCF3; TFDP1; TFDP2; ZEB1.